Transcription factor: WT1 (WT1 transcription factor)
Species: Homo sapiens
Database: ChEA3, GTEx co-expression library
Content: the 300 genes whose expression follows the factor's most closely across GTEx samples

Co-expressed genes (300):
WT1-AS, TCF23, ALDH1A2, HOXD3, RSPO1, SYTL4, ZNF516, IL17RD, SULF2, GAS1, FRMD6-AS2, HOXD4, PWWP3B, SNCAIP, PTK7, OSR2, BNC2, TMEM200B, MSH6, LINC00605, TEX15, PABIR3, IGFBP5, RAP2C, SUSD3,
SERTM1, FOXL2, DIO3OS, INHA, RAB3IL1, FOXL2NB, ISYNA1, FSHR, CNTROB, LINC01262, UBXN8, NASP, C7, RASL11B, SIN3B, CEP135, DCAF12L1, LINC02360, SIMC1, CDON, SUPT20HL2, EMX2, ALOX15, CCDC178, ROBO3,
WFIKKN2, PNMA6E, FUS, HOXD9, ZIM2, PGR, PCDHB15, SCML1, HERC5, DRC9, SCML2, TTC28, GREB1, ZNF609, LINC01391, FAM153B, HOXD8, RTL9, WNK3, RERG, HAS1, GPR161, DENND2B, ACSM3, NXF4,
TSHZ2, TAB3, PROK1, TSHZ3, PTPRVP, HOXA11, DCAF12L2, TRPC5OS, STT3B, HOXD10, MAGEB1, CMTR1, TDRD10, NUDT10, SLF2, PRND, ASB9, MUC16, FATE1, LINGO2, MSLN, DEFB123, ESR1, KIAA1210, PAQR7,
CPXM1, TAF7L, PRAME, ZNF496, DMRT1, GFPT2, FBXO21, TCEAL4, CCDC171, PRR23A, LHX9, SEPTIN14, HAUS5, DEFB119, FRMD7, MAGEB3, CASC20, CPZ, NFATC4, BNC1, ARX, GATA6, MAMLD1, EPPIN, CST9L,
GSTM3, GLUD2, ZNF99, OBSL1, NXF3, ZNF728, TMEM98, CMTM3, TRIM28, SIGLEC11, DCAF8L2, LMBR1L, ALMS1, FOXR1, MIR202HG, WFDC6, PLEKHG4, AKAP12, MCC, MAGEB4, S100PBP, MEX3A, IFI27L1, MOV10L1, PHF8,
OOSP2, PTGER3, PABIR2, SOX4, RPL3, STK26, MAGEA4, ARHGAP28, PHF13, MDC1, RAB40A, AFAP1-AS1, KLHDC8A, SLC52A3, CHODL, PASD1, FOXR2, TSPYL5, LUZP4, PBX1, MAGEB2, LAPTM4A, ZFTA, MAGEB10, KEL,
C20orf96, GLB1L, HMGN5, CLSTN2, PDGFRA, MEX3B, ADAMTS19, LINC00908, MAGEC2, MAGEC1, PRMT9, NPAP1, LINC01940, DCHS1, MAGEA3, ZMYM3, SNHG32, SECISBP2, CALHM2, ZNF559, DCAF4L2, KCNG1, TFDP3, PPP4R3C, LINC01016,
GATA5, ZNF677, SLC25A17, IHO1, RBMXL3, ANHX, CHEK2P2, ZFPM2, SRRT, TGIF2, RNASE1, SIGLEC16, MGA, ACTL8, DNAJC27, KLHL15, RBP1, TDRD12, PHF1, CTCFL, OLFML1, ZNF541, HNRNPA2B1, LINC02310, PRPS2,
UPK3B, MAGEB6, SLC7A8, TOPAZ1, TRIM60, MAGEA1, CDH23, IFT122, DCAF4L1, DAZL, ZNF676, LINC01148, TSPYL6, PRR23E, STK36, ESX1, TDRD1, CREM, MOV10, SSX3, MAGEA6, KDM1A, TEX10, WDR90, ASZ1,
RNF17, DPPA2, UTF1, ZNF560, EPHB4, APPBP2, PIWIL2, PRRC2A, TSPY2, TMX4, SERPINA5, EPCIP, SYCP1, FMR1NB, RGS22, SMC1B, SLC9C2, SERPINF1, BST2, MEIOB, TRIM71, SMG6, AP2A1, PAGE5, SPO11,
SYCP3, POLG2, WIPF3, PROSER3, DMRTC2, LINC02550, LEMD1-AS1, CCDC73, SCAND3, MAGEB16, ISLR, SF1, SYCE1L, CHD1, PAGE1, CCDC172, MEIOSIN, C18orf63, STK31, TRIB2, TEX101, DYRK3, DNAJC5G, PRR23B, LINC00564
